Organism: Homo sapiens
Source: Biocyc, Enrichment Map gene sets

Genes (2):
- QTRT1 (queuine tRNA-ribosyltransferase catalytic subunit 1)
- QTRT2 (queuine tRNA-ribosyltransferase accessory subunit 2)

Pathway: queuosine biosynthesis II (queuine salvage)
Identifier: PWY-8105
